Phenotype: Lymphocytic interstitial pneumonia
Species: Homo sapiens
Database: Human Phenotype Ontology gene annotations
Description: Lymphocytic interstitial pneumonitis is a benign lymphoproliferative disorder of the lung that is characterized by the presence of a dense, predominantly lymphocytic interstitial infiltrate (lymphocytes, plasma cells, other elements of the lymphoreticular system) that expands the alveolar septa.
Identifier: HP:0006527
Synonyms: Lymphocytic interstitial pneumonitis; Lymphoid interstitial pneumonia; Lymphoid interstitial pneumonitis
Parent terms: is a Interstitial pneumonitis; is a Pulmonary interstitial lymphocyte infiltration

Genes with this phenotype in their diseases (4):
- ITPR3 (inositol 1,4,5-trisphosphate receptor type 3): immunodeficiency 133 (OMIM:621254, 1/1)
- STAT5B (signal transducer and activator of transcription 5B): Laron syndrome with immunodeficiency (ORPHA:220465, frequent); growth hormone insensitivity with immune dysregulation 1, autosomal recessive (OMIM:245590, 1/1)
- HLA-DPB1 (major histocompatibility complex, class II, DP beta 1): Chronic beryllium disease (ORPHA:133, frequent)
- IL2RB (interleukin 2 receptor subunit beta): immunodeficiency 63 with lymphoproliferation and autoimmunity (OMIM:618495, 2/2)
